Relations of Homo sapiens TRAF5 in curated interaction databases, through Pathway Commons

TRAF5 interacts with AHCYL1 (BioGRID) [PMID 33961781]; ATF2 (BIND) [PMID 15546613]; BEX3 (HPRD) [PMID 10514511]; CAMLG (IntAct) [PMID 20676093]; CAPNS1 (IntAct/BioGRID) [PMID 21988832]; CCDC184 (IntAct/BioGRID) [PMID 25416956, 32296183]; CCDC40 (IntAct/BioGRID) [PMID 28514442, 33961781]; CD27 (BioGRID/HPRD) [PMID 9582383]; CD40 (IntAct/BioGRID/HPRD) [PMID 8790348, 9511754, 9990007, 11562359, 12220533, 20614026 and 3 more]; CDC37 (IntAct/BioGRID) [PMID 32296183]; CIAO1 (BioGRID) [PMID 37689310]; CIB3 (IntAct/BioGRID) [PMID 32296183]; COG5 (BioGRID) [PMID 21903422]; COG7 (BioGRID) [PMID 21903422, 33961781]; COMMD3 (IntAct/BioGRID) [PMID 21988832]; CUL3 (BioGRID) [PMID 35563538]; DGKH (IntAct/BioGRID) [PMID 21988832]; DHX58 (BioGRID) [PMID 29661858]; E2F1 (BIND) [PMID 11799066, 11799067, 15706352, 15731768]; E2F2 (BIND) [PMID 15706352]; E2F3 (BIND) [PMID 15706352]; E2F4 (BIND) [PMID 11799066, 11799067, 15525513, 15706352, 15782160, 15861133]; EDAR (HPRD) [PMID 11882293]; EDARADD (HPRD) [PMID 11882293]; EGR2 (BIND) [PMID 11909874].
TRAF5 interacts with EGR3 (BIND) [PMID 11909874]; EIF2AK2 (BioGRID) [PMID 15121867]; ELAVL1 (BioGRID) [PMID 23772036]; ENOX2 (IntAct/BioGRID) [PMID 25416956]; FAM9A (IntAct/BioGRID) [PMID 32296183]; FBXO28 (IntAct/BioGRID) [PMID 28514442, 32296183, 33961781]; FOXM1 (BIND) [PMID 15654331]; GARRE1 (BioGRID) [PMID 29395067]; GAS8 (IntAct/BioGRID) [PMID 32296183]; GOLGA2 (IntAct/BioGRID) [PMID 27107012]; GORASP2 (IntAct/BioGRID) [PMID 25416956]; HNF4A (BIND) [PMID 14988562]; HOMER1 (IntAct/BioGRID) [PMID 26186194, 28514442, 32296183, 33961781]; HSD17B10 (BioGRID) [PMID 22496890]; HSF2BP (IntAct/BioGRID) [PMID 32296183]; JARID2 (BIND) [PMID 15542826]; JUN (BIND) [PMID 15546613]; KDM5A (BIND) [PMID 15949438]; LAMP2 (IntAct) [PMID 32814053]; LMO4 (IntAct/BioGRID) [PMID 32296183]; LNX1 (IntAct/BioGRID) [PMID 32296183]; LTBR (BioGRID/HPRD) [PMID 8663299, 9162022, 9511754, 10799510, 14517219]; LZTS2 (BioGRID) [PMID 26186194]; MAP3K14 (BIND/BioGRID/HPRD) [PMID 9275204]; MAP3K5 (BioGRID/HPRD) [PMID 9774977, 10523862, 32445435].
TRAF5 interacts with MAP3K7 (BioGRID) [PMID 17384642]; MAVS (BioGRID) [PMID 20161788, 26221961, 27348524, 31390091, 31806368, 36045679]; MBD1 (BIND) [PMID 14633992]; MDM2 (IntAct/BioGRID) [PMID 22493164]; MECP2 (BIND) [PMID 14633992]; MED6 (BIND) [PMID 15808511]; MEOX2 (BioGRID) [PMID 32296183]; NFATC2IP (BioGRID) [PMID 11435475]; NGFR (BioGRID) [PMID 10514511]; NMI (IntAct/BioGRID) [PMID 21516116, 25416956, 27107012, 32296183]; NTAQ1 (IntAct/BioGRID) [PMID 32296183]; NUMBL (BioGRID) [PMID 21988832, 22593207]; ODF2 (IntAct/BioGRID) [PMID 32296183]; PARP1 (BIND) [PMID 15808511]; PHYH (IntAct) [PMID 32814053]; PIAS2 (IntAct/BioGRID) [PMID 32296183]; PIBF1 (BioGRID) [PMID 32296183]; PICK1 (IntAct/BioGRID) [PMID 32296183]; POLR2A (BIND) [PMID 15899964]; PSMA1 (IntAct/BioGRID) [PMID 32296183]; RAD23A (IntAct/BioGRID) [PMID 25416956]; RB1 (BIND) [PMID 15949438]; RBL2 (BIND) [PMID 15525513, 15861133]; RHOBTB1 (BIND) [PMID 15949438]; RIPK1 (BioGRID/HPRD) [PMID 11479302, 29955050].
TRAF5 interacts with RIPK2 (BioGRID/HPRD) [PMID 9642260]; RNF111 (IntAct/BioGRID) [PMID 22493164]; RNF4 (IntAct/BioGRID) [PMID 32296183]; RORC (BioGRID) [PMID 26453305]; SDCBP (IntAct/BioGRID) [PMID 25416956, 27107012, 32296183]; SEC13 (IntAct/BioGRID) [PMID 25416956, 32296183]; SERPINB9 (IntAct/BioGRID) [PMID 25416956, 32296183]; SMARCA4 (BIND) [PMID 15780937]; SPRED1 (IntAct) [PMID 32814053]; SRSF1 (IntAct/BioGRID) [PMID 21822258]; STIP1 (IntAct) [PMID 32814053]; SUMO1 (IntAct/BioGRID) [PMID 32296183]; TAF1 (BIND) [PMID 15899964, 15988478]; TANK (IntAct/BioGRID) [PMID 26779844, 30561431, 33961781]; TBK1 (BioGRID) [PMID 29125880]; TDP2 (BioGRID/HPRD) [PMID 10764746]; THAP1 (IntAct/BioGRID) [PMID 25416956, 32296183]; THAP7 (IntAct/BioGRID) [PMID 32296183]; THRA (BIND) [PMID 15808511]; TICAM1 (BioGRID) [PMID 14982987]; TNFRSF11A (BIND/IntAct/BioGRID/HPRD) [PMID 9685412, 9774460, 9852070, 10075662, 17544369]; TNFRSF12A (HPRD) [PMID 12529173, 12767899]; TNFRSF13B (IntAct/BioGRID/HPRD) [PMID 10880535, 20676093]; TNFRSF14 (IntAct/BioGRID/HPRD) [PMID 9153189, 9162022, 10799510]; TNFRSF17 (IntAct/BioGRID) [PMID 20676093].
TRAF5 interacts with TNFRSF19 (IntAct/HPRD) [PMID 10809768]; TNFRSF4 (BioGRID/HPRD) [PMID 9488716, 15941918]; TNFRSF8 (BioGRID/HPRD) [PMID 8999898, 9511754]; TNFRSF9 (BioGRID) [PMID 15941918]; TRAF2 (IntAct/BioGRID/HPRD) [PMID 9718306, 11882293, 21903422, 32296183]; TRAF3 (IntAct/BioGRID/HPRD) [PMID 9718306, 15383523, 21903422, 25241761, 32296183]; TRAF3IP2 (IntAct/BioGRID/HPRD) [PMID 12089335, 21822258, 30892082]; TRAF6 (IntAct/BioGRID/HPRD) [PMID 11882293, 21516116, 22493164, 25416956, 27107012, 29176576 and 2 more]; TRAIP (BioGRID) [PMID 17544371]; TRIM27 (IntAct/BioGRID) [PMID 22493164]; TRIM37 (BioGRID/HPRD) [PMID 11279055]; TRIM8 (IntAct/BioGRID) [PMID 22493164]; UBC (BioGRID) [PMID 29176576]; UBE2O (BioGRID) [PMID 23381138]; USP25 (IntAct) [PMID 23042150]; USP7 (BioGRID/HPRD) [PMID 11279055, 31666375]; YPEL5 (IntAct/BioGRID) [PMID 32296183]; ZBTB33 (BIND) [PMID 15543138]; ZFAND6 (IntAct/BioGRID) [PMID 25416956]; ZMYND11 (IntAct/BioGRID) [PMID 20138174]; ZNF655 (IntAct/BioGRID) [PMID 32296183].